Organism: Canis lupus familiaris
Source: Gene Ontology annotations
Aspect: biological process
Evidence codes: IBA biological aspect of ancestor; IEA electronic annotation; ISS sequence or structural similarity

Genes annotated directly (1):
- TMCO1 (transmembrane and coiled-coil domains 1): involved in, ISS; IEA

Genes annotated directly: involved in, IEA (20):
- ADAMTS12 (ADAM metallopeptidase with thrombospondin type 1 motif 12)
- ADAMTS7 (ADAM metallopeptidase with thrombospondin type 1 motif 7)
- ATP6V0A4 (ATPase H+ transporting V0 subunit a4)
- CLEC11A (C-type lectin domain containing 11A)
- CLEC3B (C-type lectin domain family 3 member B)
- COLEC10 (collectin subfamily member 10)
- DHX36 (DEAH-box helicase 36)
- DMP1 (dentin matrix acidic phosphoprotein 1)
- EIF2AK3 (eukaryotic translation initiation factor 2 alpha kinase 3)
- EXT1 (exostosin glycosyltransferase 1)
- FGFR3 (fibroblast growth factor receptor 3)
- FZD9 (frizzled class receptor 9)
- GDF2 (growth differentiation factor 2)
- HRC (histidine rich calcium binding protein)
- IBSP (integrin binding sialoprotein)
- LOC119868927 (pulmonary surfactant-associated protein A-like)
- RUNX2 (RUNX family transcription factor 2)
- RUNX3 (RUNX family transcription factor 3)
- SPP1 (secreted phosphoprotein 1)
- TMEM119 (transmembrane protein 119)

Genes annotated directly: involved in, IBA; IEA (4):
- RUNX1 (RUNX family transcription factor 1)
- TNFRSF11A (TNF receptor superfamily member 11a)
- CLEC3A (C-type lectin domain family 3 member A)
- SOST (sclerostin)

Further genes annotated to more specific terms (55):
ACHE, ACVR1, ALPL, ASPN, ATF4, BGLAP, BMP3, BMP4, BMP7, BMPR1A, BMPR2, CCDC154, CCL3, CCN4, CER1, COL13A1, COL1A1, CTNNB1, CYP27B1, DLX5, EPHA2, FBXL15, FHL2, FIGNL1, GDF10,
GLIS1, IFITM5, IGFBP2, IGFBP3, INPPL1, LEF1, LGR4, LIMD1, MAP2K6, MMP13, MSX2, MYOC, NOG, NPR2, PANX3, PHOSPHO1, PLXNB1, PRICKLE1, PTHLH, PTPRB, RYR1, SEMA4D, SFRP1, SH3PXD2B, SMAD5,
SNAI1, SNAI2, TMT1A, TNN, XYLT1

GO term: ossification
The formation of bone or of a bony substance, or the conversion of fibrous tissue or of cartilage into bone or a bony substance.
Identifier: GO:0001503
Synonyms: bone biosynthesis; bone formation; osteogenesis
Parent terms: is a multicellular organismal process
Child terms with annotated genes: osteoblast differentiation (39); bone mineralization (15); replacement ossification (7); ossification involved in bone maturation (8)
